RP1-86C11.7
Homo sapiens, LncTarD

Positively regulated targets (1):
- TFRC (transferrin receptor): Malignant glioma, ceRNA(miR-144-3p), cancer progression(-); PMID 34571345
